Compound: edaravone
Species: Homo sapiens
Database: DSigDB
Evidence: PubChem bioassay activity

Targets (19):
- AHR (aryl hydrocarbon receptor): Potency 10.8707 uM; AhR Potency (uM) 16.0534 uM; AhR Potency (uM) 20.0875 uM; Potency 26.6032 uM
- ALDH1A1 (aldehyde dehydrogenase 1 family member A1): Potency 5.0119 uM; Potency 10.0 uM
- APAF1 (apoptotic peptidase activating factor 1)
- CYP1A2 (cytochrome P450 family 1 subfamily A member 2)
- CYP3A4 (cytochrome P450 family 3 subfamily A member 4): Potency 25.1189 uM
- GSTO1 (glutathione S-transferase omega 1)
- MBD2 (methyl-CpG binding domain protein 2)
- PADI4 (peptidyl arginine deiminase 4)
- PLCG1 (phospholipase C gamma 1)
- PPARG (peroxisome proliferator activated receptor gamma)
- PSIP1 (PC4 and SRSF1 interacting protein 1)
- ROCK2 (Rho associated coiled-coil containing protein kinase 2)
- SAE1 (SUMO1 activating enzyme subunit 1)
- SENP8 (SUMO peptidase family member, NEDD8 specific)
- TDP2 (tyrosyl-DNA phosphodiesterase 2)
- UBA2 (ubiquitin like modifier activating enzyme 2)
- UBE2I (ubiquitin conjugating enzyme E2 I)
- VCP (valosin containing protein)
- VDR (vitamin D receptor): Potency 3.9811 uM
